Organism: Homo sapiens
Source: CellMarker 2.0
Tissue: Tendon
Condition: normal

Marker genes (4):
- TNMD (tenomodulin): experiment (PMID 34090456)
- DCN (decorin): experiment (PMID 34090456)
- COL1A1 (collagen type I alpha 1 chain): experiment (PMID 34090456)
- SCX (scleraxis bHLH transcription factor): reported as SCXA; experiment (PMID 34090456)

Cell type: Tendon cell, Tendon
Cell Ontology: CL:0000388
Papers: MicroRNA engineered umbilical cord stem cell-derived exosomes direct tendon regeneration by mTOR signaling. Journal of nanobiotechnology 2021 (PMID 34090456)
